Organism: Homo sapiens
Source: Rat Genome Database disease ontology annotations
Evidence codes: IAGP association of genotype and phenotype

Genes annotated directly (1):
- PTH (parathyroid hormone): IAGP PMID:1302009

Disease: Hypoparathyroidism, Autosomal Recessive
Identifier: DOID:9005354
Parent terms: is a familial isolated hypoparathyroidism
